# NONMMUG019928

Organism: Mus musculus
Source: miEAA, NPInter mature

microRNAs (2):
mmu-miR-423-3p, mmu-miR-6921-5p
